# 46,XX sex reversal 5

Organism: Homo sapiens
Source: Rat Genome Database disease ontology annotations
Evidence codes: IAGP association of genotype and phenotype

A 46,XX sex reversal that is characterized by genital virilization in 46,XX individuals, associated with congenital heart disease and variable somatic anomalies including blepharophimosis-ptosis-epicanthus inversus syndrome and congenital diaphragmatic hernia and that has material basis in heterozygous mutation in the NR2F2 gene on chromosome 15q26.

Genes annotated directly (1):
- NR2F2 (nuclear receptor subfamily 2 group F member 2): IAGP from ClinVar; IAGP from OMIM; IAGP from ClinVar PMID:25741868; 1 more

Identifier: DOID:0080943
Synonyms: SRXX5
Parent terms: is a autosomal dominant disease; is a 46,XX sex reversal
